# Antithymocyte globulin

Organism: Homo sapiens
Source: Harmonizome dataset DrugBank Drug Targets
Set type: drug
Association: protein-drug associations by manual literature curation
Measurement: association by literature curation

Genes (9):
CD1A, CD4, CD86, FCGR2B, ITGAL, ITGAV, ITGB1, ITGB3, MR1

Link: http://www.drugbank.ca/drugs/DB00098
